Organism: Homo sapiens
Source: Harmonizome dataset GO Molecular Function Annotations 2023
Set type: molecular function
Association: gene-molecular function associations from curated gene annotations
Measurement: association by literature curation

Genes (62):
- ANKLE2 (ankyrin repeat and LEM domain containing 2)
- ARPP19 (cAMP regulated phosphoprotein 19)
- B3GAT3 (beta-1,3-glucuronyltransferase 3)
- BOD1 (biorientation of chromosomes in cell division 1)
- CABIN1 (calcineurin binding protein 1)
- CALM1 (calmodulin 1)
- CALM2 (calmodulin 2)
- CALM3 (calmodulin 3)
- DMBT1 (deleted in malignant brain tumors 1)
- DMPK (DM1 protein kinase)
- EIF2AK2 (eukaryotic translation initiation factor 2 alpha kinase 2)
- ENSA (endosulfine alpha)
- GNA12 (G protein subunit alpha 12)
- IGBP1 (immunoglobulin binding protein 1)
- LGALS3 (galectin 3)
- LMTK2 (lemur tail kinase 2)
- MGAT5 (alpha-1,6-mannosylglycoprotein 6-beta-N-acetylglucosaminyltransferase)
- PHACTR4 (phosphatase and actin regulator 4)
- PPME1 (protein phosphatase methylesterase 1)
- PPP1R15A (protein phosphatase 1 regulatory subunit 15A)
- PPP1R15B (protein phosphatase 1 regulatory subunit 15B)
- PPP1R16A (protein phosphatase 1 regulatory subunit 16A)
- PPP1R16B (protein phosphatase 1 regulatory subunit 16B)
- PPP1R1B (protein phosphatase 1 regulatory inhibitor subunit 1B)
- PPP1R2 (protein phosphatase 1 regulatory inhibitor subunit 2)
- PPP1R2B (PPP1R2 family member B)
- PPP1R2C (PPP1R2 family member C)
- PPP1R2P1 (protein phosphatase 1 regulatory inhibitor subunit 2 pseudogene 1)
- PPP1R7 (protein phosphatase 1 regulatory subunit 7)
- PPP1R9B (protein phosphatase 1 regulatory subunit 9B)
- PPP2R1A (protein phosphatase 2 scaffold subunit Aalpha)
- PPP2R1B (protein phosphatase 2 scaffold subunit Abeta)
- PPP2R2A (protein phosphatase 2 regulatory subunit Balpha)
- PPP2R2B (protein phosphatase 2 regulatory subunit Bbeta)
- PPP2R2C (protein phosphatase 2 regulatory subunit Bgamma)
- PPP2R2D (protein phosphatase 2 regulatory subunit Bdelta)
- PPP2R3A (protein phosphatase 2 regulatory subunit B''alpha)
- PPP2R3B (protein phosphatase 2 regulatory subunit B''beta)
- PPP2R5A (protein phosphatase 2 regulatory subunit B'alpha)
- PPP2R5B (protein phosphatase 2 regulatory subunit B'beta)
- PPP2R5C (protein phosphatase 2 regulatory subunit B'gamma)
- PPP2R5D (protein phosphatase 2 regulatory subunit B'delta)
- PPP2R5E (protein phosphatase 2 regulatory subunit B'epsilon)
- PPP3R1 (protein phosphatase 3 regulatory subunit B, alpha)
- PPP3R2 (protein phosphatase 3 regulatory subunit B, beta)
- PPP4R1 (protein phosphatase 4 regulatory subunit 1)
- PPP4R2 (protein phosphatase 4 regulatory subunit 2)
- PPP4R3A (protein phosphatase 4 regulatory subunit 3A)
- PPP4R3B (protein phosphatase 4 regulatory subunit 3B)
- PPP4R3C (protein phosphatase 4 regulatory subunit 3C)
- PPP4R4 (protein phosphatase 4 regulatory subunit 4)
- PPP6R1 (protein phosphatase 6 regulatory subunit 1)
- PPP6R2 (protein phosphatase 6 regulatory subunit 2)
- PPP6R3 (protein phosphatase 6 regulatory subunit 3)
- PTN (pleiotrophin)
- PTPA (protein phosphatase 2 phosphatase activator)
- RCAN1 (regulator of calcineurin 1)
- RCAN2 (regulator of calcineurin 2)
- RCAN3 (regulator of calcineurin 3)
- SET (SET nuclear proto-oncogene)
- SHOC2 (SHOC2 leucine rich repeat scaffold protein)
- STYXL1 (serine/threonine/tyrosine interacting like 1)

Set: protein phosphatase regulator activity
Modulates the activity of a protein phosphatase, an enzyme which catalyzes of the removal of a phosphate group from a protein substrate molecule. (Gene Ontology, GO_0019888)
Link: http://amigo.geneontology.org/amigo/term/GO:0019888
